Organism: Homo sapiens
Source: Probes & Drugs

Targets (8):
- EPHB3 (EPH receptor B3): biochemical pActivity 4.96
- EPHA5 (EPH receptor A5): biochemical pActivity 5.36
- EPHB2 (EPH receptor B2): biochemical pActivity 4.85
- EPHA6 (EPH receptor A6): biochemical pActivity 4.75
- EPHA3 (EPH receptor A3): biochemical pActivity 5.35
- EPHA4 (EPH receptor A4): biochemical pActivity 5.19
- EPHA2 (EPH receptor A2): biochemical pActivity 6.52; cellular pActivity 5.82
- EPHA8 (EPH receptor A8): biochemical pActivity 5.11

Compound: UniPR505
